increased cell death
Drosophila melanogaster, FlyBase phenotype annotations (phenotypic class, or the anatomical structure affected)

Phenotype that is an increase in the amount of cell death in a whole animal or in some specific organ tissue or clone of cells compared to wild-type.

Identifier: FBcv:0000425
Parent terms: is a abnormal cell death
Aspect: phenotypic class

Genes whose perturbation gives this phenotype (345):
- abd-A: abd-A<hs.PS> PMID:16049114
- Acf: Acf<1> PMID:26851213; Acf<7> PMID:26851213
- Ae2: Ae2<1> (oogenesis, recessive) PMID:31071312; Ae2<1> (oogenesis, oogenesis) PMID:31071312
- AGO1: AGO1<k08121> (germline clone) PMID:11318874
- Akt: Akt<1> (germline clone) PMID:9601646
- Alk: Alk<1> (embryonic stage 13) PMID:22609944; Alk<ΔRA> (larval stage) PMID:35972154
- Ankle2: Ankle2<A> (third instar larval stage) PMID:25259927
- aop: aop<ACT.GMR> PMID:9814703
- Aos1: Aos1<c06048> (somatic clone - Minute background, third instar larval stage) PMID:22745316; Aos1<c06048> (somatic clone, third instar larval stage) PMID:22745316
- ap: ap<md544> (dominant, third instar larval stage) PMID:20951347
- Apc: Apc<Q8> PMID:19339992
- aPKC (atypical protein kinase C): aPKC<k06403> (second instar larval stage, somatic clone) PMID:22223679; aPKC<ts> (first instar larval stage, somatic clone) PMID:22223679
- APP-BP1: APP-BP1<Ex62> PMID:16628230; APP-BP1<Ex62> (somatic clone) PMID:16628230
- ari-2: ari-2<07768> PMID:16880123
- Arl1 (ADP ribosylation factor-like 1): Arl1<1> (somatic clone) PMID:24610947
- arm: arm<S44Y.GMR> PMID:11258709; arm<S56F.GMR> PMID:11258709
- Arp1: Arp1<1> (larval stage) PMID:17360970
- arr: arr<2> (somatic clone) PMID:14660542
- Arr1: Arr1<1> PMID:16213818; Arr1<2> PMID:16213818
- Asciz: Asciz<EP3709> (third instar larval stage) PMID:27861562
- ash2: ash2<I1> PMID:17466076
- asp: asp<E3> (third instar larval stage) PMID:24142104
- Atg1: Atg1<K.GMR> PMID:17952025
- Atg5: Atg5<5cc5> (adult stage) PMID:26812546
- Atg8a: Atg8a<EP362> (adult stage) PMID:38292423
- ato: ato<1> (larval stage) PMID:7635049
- Atpalpha: Atpα<P579T> (adult stage) PMID:38767491; Atpα<I571T> (adult stage) PMID:38767491; Atpα<TTTF> (adult stage, dominant) PMID:38767491
- Atx2: Atx2<X1> (somatic clone) PMID:12524342
- ave: ave<108V> (somatic clone) PMID:16600911
- Axn: Axn<127> (somatic clone, nutrition conditional) PMID:24809668
- azot (ahuizotl): azot<DsRed(T4)> PMID:25601460
- baf: baf<gfpA13T> (oogenesis, oogenesis) PMID:36842139; baf<gfpA13T> (larval stage) PMID:36842139
- bcd: bcd<+t8> (embryonic stage) PMID:24671768; bcd<unspecified> (embryonic stage) PMID:16280349
- Blm: Blm<N1> PMID:17603121
- bol: bol<intron3.KO> (spermatogenesis) PMID:33177084; bol<M-introns.KO> (spermatogenesis) PMID:33177084
- bon: bon<21B> (somatic clone) PMID:19556538
- borr: borr<E133> (larval stage, somatic clone) PMID:16224046
- Brca2: Brca2<KO> (oogenesis, oogenesis) PMID:30207912; Brca2<KO> (spermatogenesis) PMID:30207912
- brk: brk<M68> (somatic clone, third instar larval stage) PMID:15371310; brk<M68> (somatic clone) PMID:15371310
- Bruce (BIR repeat containing ubiquitin-conjugating enzyme): Bruce<E16> (adult stage) PMID:18794330; Bruce<E81> (adult stage) PMID:18794330; Bruce<E16> PMID:20713604; 2 more
- BubR1: BubR1<k03113> (larval stage) PMID:10402457; BubR1<k06109> (larval stage) PMID:10402457
- Bx: Bx<1> (dominant) PMID:19944676
- Caf1-55: Caf1-55<short> (somatic clone, third instar larval stage) PMID:21490066
- cathD: cathD<1> (conditional) PMID:15837574
- cbc: cbc<T7-1> (third instar larval stage) PMID:35132432
- Ccdc56: Ccdc56<D11> (third instar larval stage) PMID:22610097
- CCT4: CCT4<KG09280> (third instar larval stage) PMID:30792539; CCT4<KG09280> (somatic clone, third instar larval stage) PMID:30792539
- CDase: CDase<1> PMID:18184565
- CG11596 (uncharacterized protein): unmet<KO> (oogenesis, oogenesis, nutrition conditional) PMID:38514639
- CG11857: Rer1<KO> (larval stage, somatic clone) PMID:38408084
- CG14545: bbn<null> (oogenesis, oogenesis) PMID:40663062
- CG17202: Mycbp<null> (oogenesis, oogenesis) PMID:41325460
- CG6066: Nkap<1> (larval stage, somatic clone - Minute background) PMID:38059855
- CG7483: CG7483<19> (germline clone) PMID:14973490
- Chc: Chc<4> PMID:19027066
- Chchd2: Chchd2<null> (adult stage) PMID:28589937
- chif: chif<ETBE3> (oogenesis, oogenesis, somatic clone) PMID:30559249
- Cks85A: Cks85A<ex15> (third instar larval stage) PMID:21827746
- Clk: Clk<Jrk> (progressive) PMID:25951229
- clu: clu<f04554> (adult stage) PMID:35332133
- Col4a1: Col4a1<DTS-L3> (third instar larval stage, heat sensitive) PMID:26363084
- crb: crb<11A22> (adult stage, conditional) PMID:28515229; crb<11A22> (adult stage, conditional) PMID:22608020
- crc: crc<MI02300-GFSTF.1> (oogenesis, oogenesis) PMID:38457339; crc<MI02300-GFSTF.1> (oogenesis, oogenesis) PMID:34919148
- Csk: Csk<S030003> (somatic clone) PMID:16399076; Csk<j1D8> (recessive, third instar larval stage) PMID:18061561
- csw: csw<CS.hs.2sev> PMID:11782402; csw<1> PMID:11782402
- Cul1: Cul1<k01207> PMID:16880123
- cutlet: cutlet<unspecified> (larval stage) PMID:11161570; cutlet<unspecified> (recessive) PMID:11161570
- CycE: CycE<hs.PR> (embryonic stage) PMID:10207153
- Dad1: Dad1<k12914> (somatic clone, third instar larval stage) PMID:27693235
- dally: dally<gem> (dominant, larval stage) PMID:35301437; dally<80> (larval stage, somatic clone) PMID:35301437
- Dbct: Dbct<Δ> (pupal stage) PMID:32680850; Dbct<Δ> (larval stage) PMID:32680850; Dbct<Δ> (larval stage) PMID:39838082
- Dcp-1: Dcp-1<Prev1> PMID:23523076
- Dcr-1: Dcr-1<Q1147X> (somatic clone) PMID:19944676; Dcr-1<Q1147X> (somatic clone, third instar larval stage) PMID:20400939
- DCTN1-p150: DCTN1-p150<t.hs> (third instar larval stage) PMID:9108366
- DCTN2-p50 (Dynactin 2, p50 subunit): DCTN2-p50<k16109> (adult stage, progressive, somatic clone) PMID:26659849
- Dhc64C: Dhc64C<6-10> (larval stage) PMID:17360970
- Diap1: Diap1<22-8S> (larval stage, somatic clone) PMID:15469838; Diap1<22-8S> (somatic clone) PMID:15469838; Diap1<109.07> (recessive) PMID:19232093; 7 more
- Diedel: Diedel<Δ1> (adult stage) PMID:35522719
- dlg1: dlg1<A40.2> (larval stage) PMID:31358113
- dlt: dlt<dre1> (somatic clone) PMID:14667407
- dmt: dmt<unspecified> (embryonic stage 14) PMID:20503358; dmt<unspecified> (embryonic stage 13) PMID:20503358; dmt<unspecified> (embryonic stage 12) PMID:20503358
- DNaseII: DNaseII<lo> (embryonic stage) PMID:17135487
- dpp: dpp<hr56> PMID:14568549
- Dr: Dr<Mio> (dominant) PMID:11336502
- Dredd (Death related ced-3/Nedd2-like caspase): Dredd<B118> (conditional) PMID:19046341
- Drice (Death related ICE-like caspase): Drice<Δ1> (P-stage, recessive) PMID:26022392; Drice<Δ1> PMID:23523076; Drice<17> (P-stage) PMID:26022392
- Dronc: Dronc<I24> PMID:24036278
- drpr: drpr<Δ5> (larval stage) PMID:40679075
- dup: dup<hsp70.Tag:MYC> PMID:15342466; dup<hsp70.Tag:MYC> PMID:19056894; dup<10(A).hsp70.Tag:MYC> PMID:15342466
- Dyro: Dyro<Δ6> (oogenesis, oogenesis) PMID:33319966; Dyro<Δ6> (oogenesis, oogenesis) PMID:40891079
- E(z): E(z)<63> (larval stage, somatic clone) PMID:11222153
- ecd: ecd<1> (adult stage, heat sensitive) PMID:33444449
- Egfr: Egfr<f2> (somatic clone) PMID:9768358; Egfr<E3> (larval stage) PMID:11257224
- egg: egg<1473> (oogenesis, oogenesis, somatic clone) PMID:24485852; egg<2138> (oogenesis, oogenesis, somatic clone) PMID:24485852; egg<2138> (germline clone, oogenesis) PMID:24485852; 1 more
- eIF4E1: eIF4E1<67Af> (embryonic stage) PMID:15496524
- Eip78C: Eip78C<Δ31> (adult stage, germline clone) PMID:25624267
- Elp6: Elp6<05137> (somatic clone, third instar larval stage) PMID:22645656; Elp6<05137> (third instar larval stage) PMID:22645656; Elp6<2> PMID:20473032
- ems: ems<3> (somatic clone) PMID:17314131
- Etf-QO: Etf-QO<S104F> (embryonic stage, germline clone) PMID:22580358; Etf-QO<A68V> (embryonic stage, germline clone) PMID:22580358; Etf-QO<G65E> (embryonic stage, germline clone) PMID:22580358
- eve: eve<1> (embryonic stage, recessive) PMID:11245576
- ey: ey<D> (larval stage) PMID:19484263; ey<2> PMID:14981517
- eya: eya<cli-IID> (larval stage, somatic clone) PMID:9428512; eya<1> (third instar larval stage) PMID:8431945
- eyg: eyg<1> PMID:12756177
- fbl: fbl<1> (larval stage) PMID:18407920
- Fbxl7: Fbxl7<unspecified> (cell non-autonomous, somatic clone) PMID:25107277
- FCO-E: FCO-E<P6-4> (somatic clone)
- Fer1HCH (Ferritin 1 heavy chain homologue): Fer1HCH<00451> (embryonic stage) PMID:26192321
- Fer2LCH: Fer2LCH<00035> (embryonic stage) PMID:26192321
- fkh: fkh<6> PMID:12925597; fkh<RNAi.hs> PMID:17339378
- fru: fru<ΔB> (germline clone, spermatogenesis) PMID:33788836
- ft (fat): ft<Q805X> (larval stage, somatic clone) PMID:31678471
- ftz-f1: ftz-f1<hs.PW> (heat sensitive) PMID:12453466
- futsch: futsch<olk1> (adult stage) PMID:15772149
- fwe (flower): fwe<DB56> (dominant, larval stage) PMID:35301437; fwe<e202> (recessive, somatic clone) PMID:20627080; fwe<ΔExtra.EGFP> (larval stage, recessive) PMID:35301437
- gcm: gcm<ΔP1> (recessive) PMID:10603342
- gig: gig<192> (somatic clone) PMID:20808898; gig<192> (somatic clone) PMID:20478529; gig<64> (somatic clone) PMID:20478529
- gl: gl<60j> (P-stage) PMID:27105580
- GLaz: GLaz<Δ2> PMID:16581513
- glob1: glob1<KG06649> (adult stage, female) PMID:27503269
- glu: glu<k06821a> PMID:11267866
- grh: grh<B37> (somatic clone) PMID:16049114
- grim: grim<GMR.PC> PMID:9814703; grim<GMR.PC> PMID:20558283; grim<Lys-.GMR> PMID:12121627; 6 more
- Hand: Hand<ko> PMID:16467358
- hay (haywire): hay<nc2> PMID:12221129
- hb: hb<9> (embryonic stage) PMID:35381219
- hbn: hbn<15227> (embryonic stage) PMID:33993980
- Hcf: Hcf<HR1> (third instar larval stage) PMID:22174740
- HDAC1 (Histone deacetylase 1): HDAC1<3-10> (somatic clone) PMID:18454196
- Hecw: Hecw<CI> (adult stage) PMID:34531401
- hep: hep<CA> PMID:16391236
- hfp: hfp<EP3058> (larval stage) PMID:14993190; hfp<EP3058> (larval stage, recessive) PMID:14993190
- hh: hh<3> (embryonic stage) PMID:16467357
- hid: hid<GMR.PG> (larval stage) PMID:36469525; hid<GMR.PG> (larval stage) PMID:16645639; hid<GMR.PG> (larval stage) PMID:40416947; 33 more
- hkb: hkb<351> (embryonic stage) PMID:38275142; hkb<mut.mCh> (embryonic stage) PMID:38275142; hkb<121> (embryonic stage) PMID:38275142
- HLH54F (HLH54F): HLH54F<Δ598> PMID:20736287
- HnRNP-K: HnRNP-K<GMR.PC> PMID:10523673
- Hrs: Hrs<D28> (somatic clone, third instar larval stage) PMID:27056762; Hrs<5-14-3> (somatic clone, third instar larval stage) PMID:27056762; Hrs<4-19-3> (somatic clone, third instar larval stage) PMID:27056762
- htl: htl<AB42> (embryonic stage 13) PMID:22609944; htl<DN.UAS.cMb> (embryonic stage 13) PMID:22609944
- hyd: hyd<K3.5> (somatic clone) PMID:21111727
- Inx2: Inx2<G0016> (embryonic stage, rescuable maternal effect) PMID:15047872
- Ipk2: Ipk2<20B> (third instar larval stage) PMID:26647185
- iPLA2-VIA: iPLA2-VIA<25FRT> (adult stage, progressive) PMID:29440694; iPLA2-VIA<EY05103> (adult stage, progressive) PMID:29440694; iPLA2-VIA<Δ23> (oogenesis, oogenesis) PMID:34506510
- Ire1: Ire1<f02170> (larval stage, somatic clone) PMID:37924514
- ix (intersex): ix<5> PMID:26174668; ix<2> PMID:26174668; ix<1> PMID:26174668
- jeb (jelly belly): jeb<-c1> (embryonic stage 13) PMID:22609944
- jing: jing<3> PMID:12015288; jing<3> PMID:12111212
- Kap-alpha3: l(3)S033513<S033513> (oogenesis, oogenesis) PMID:10882518
- Kdm5: Kdm5<140> (wandering third instar larval stage) PMID:31862793; Kdm5<140> (third instar larval stage) PMID:29764901
- kel: kel<DE1> PMID:15979065
- krz: krz<d1> (recessive, third instar larval stage) PMID:21437272
- kud: kud<KO> (oogenesis, oogenesis, somatic clone) PMID:28716842
- L: L<rev6-3> (larval stage, somatic clone) PMID:17090721; L<si> (dominant, third instar larval stage) PMID:20339377; L<2> (dominant, larval stage) PMID:17090721
- l(2)gd1: l(2)gd1<d7> (somatic clone) PMID:17084358
- l(2)gl: l(2)gl<4> (cell non-autonomous, somatic clone) PMID:20374622; l(2)gl<4> (cell non-autonomous, somatic clone) PMID:20644714
- lgs: lgs<20F> (larval stage, somatic clone) PMID:11955446
- lmgA: lmgA<EY11317> (third instar larval stage) PMID:22417125; lmgA<03424> (third instar larval stage) PMID:22417125
- lok: lok<p6> (oogenesis, oogenesis) PMID:31391501
- lsn: lsn<5F3-8> (somatic clone, third instar larval stage) PMID:19132102
- lz: lz<ts1> (heat sensitive) PMID:12690448; lz<34> PMID:12690448; lz<50e> PMID:12690448; 19 more
- M(2)56F: M(2)56F<H> (dominant, somatic clone) PMID:29316439; M(2)56F<H> (somatic clone) PMID:25613379
- MAGE: MAGE<RZ> (larval stage, conditional) PMID:23555814
- magu: magu<2> (dominant, larval stage) PMID:35301437
- mahj: mahj<1> (cell non-autonomous, somatic clone) PMID:20644714
- Manf: Manf<Δ96> (embryonic stage 17, maternal effect, recessive) PMID:19164766
- mask: mask<10.22> (larval stage, somatic clone) PMID:11782402; mask<10.22> (recessive, somatic clone) PMID:11782402
- mei-41: mei-41<29D> PMID:17483406
- mei-9: mei-9<A1> (conditional) PMID:14532134
- Mgtor (Megator): Mgtor<k03905> (adult stage, clone of cells) PMID:26714316
- mi: mi<ΔEY22> PMID:19723762
- mib2: mib2<1> (embryonic stage 16, recessive) PMID:17954605
- mir-282: mir-282<RSX> (oogenesis, oogenesis) PMID:23852386
- mir-31a: mir-31a<KO> (adult stage) PMID:28320737
- mir-9a: mir-9a<E39> (somatic clone) PMID:19944676
- mir-ban: mir-ban<EP3622> PMID:18550049
- mir-bft: mir-bft<Δ263a> (adult stage) PMID:28017617
- mnb: mnb<1> (third instar larval stage) PMID:27510975; mnb<d419> (dominant, larval stage) PMID:39271109
- Moe (Moesin): Moe<G0323> (recessive) PMID:20404112; Moe<PL106> (somatic clone, third instar larval stage) PMID:20519583; Moe<PL106> (third instar larval stage) PMID:16682173
- mof: mof<1> (third instar larval stage) PMID:22072291
- mop: mop<T612> (somatic clone) PMID:18434417
- Mos: Mos<unspecified> PMID:14711418
- mthl5: mthl5<MB03076> (larval stage) PMID:33653875
- mTor: mTor<ey.Tag:FLAG> PMID:16785324; mTor<E161K> (recessive) PMID:16219781; mTor<A948V> (recessive) PMID:16219781; 2 more
- mus201: mus201<D1> (conditional) PMID:14532134
- mus304: mus304<unspecified> PMID:17483406
- Myb: Myb<ΔC.GMR> (larval stage) PMID:11847115; Myb<MH107> PMID:12032301; Myb<ΔC.GMR> PMID:11847115
- Myc: Myc<αTub84B.PBb> (cell non-autonomous, somatic clone) PMID:26287461; Myc<αTub84B.PBb> (cell non-autonomous, somatic clone) PMID:20951347; Myc<αTub84B.PBb> (cell non-autonomous, somatic clone) PMID:15066287; 2 more
- myd: myd<3PM71> (adult stage) PMID:33667157
- Myo61F: Myo61F<920> (larval stage) PMID:17855510
- N: N<spl-1> (somatic clone) PMID:12756168; N<l1N-ts1> (recessive, heat sensitive) PMID:10491396
- nanos: nanos<BN> (embryonic stage 13, maternal effect) PMID:17449640; nanos<BN> (embryonic stage 16, maternal effect) PMID:17449640; nanos<BN> (embryonic stage 14, maternal effect) PMID:17449640; 2 more
- nbs: nbs<1> PMID:16710445
- Ncoa6: Ncoa6<3PPXA.Tag:HA> (third instar larval stage) PMID:25017066
- NimB1: NimB1<CR02514-TG4.2> (larval stage, conditional) PMID:40679075
- NimB4: NimB4<sk2> (embryonic stage) PMID:34370384; NimB4<sk2> (larval stage) PMID:34370384; NimB4<sk2> (larval stage) PMID:40679075
- ninaA: ninaA<E110V> PMID:19339992
- ninaE: ninaE<pp100> (dominant) PMID:15014127; ninaE<P37H> PMID:16049034; ninaE<G69D> PMID:19339992; 2 more
- Nipped-A: Nipped-A<NC96> (third instar larval stage) PMID:16508010
- Nmt: Nmt<j1C7> PMID:11139338
- Nop60B: Nop60B<1> (recessive) PMID:10087258
- norpA (no receptor potential A): norpA<P24> PMID:19720874; norpA<P24> PMID:14724249; norpA<P24> (conditional) PMID:23754968
- Notum: Notum<3> (somatic clone) PMID:16914498
- NT1: NT1<55> PMID:23892553; NT1<41> PMID:23892553
- Opa1: Opa1<f02779> (somatic clone - Minute background) PMID:18193945
- Optix: Optix<1> (late third instar larval stage, somatic clone) PMID:25074684
- Or47b: Or47b<2> (adult stage, progressive) PMID:27093619
- osa (osa): osa<308> (somatic clone) PMID:19306864
- otp: otp<1024> PMID:33213520
- p53: p53<11-1B-1> (conditional) PMID:14532134; p53<259H.GUS> (conditional) PMID:14532134; p53<GMR.Ex> (adult stage) PMID:10778859; 8 more
- Paip1: Paip1<1> (larval stage) PMID:37543696
- PAPLA1: PAPLA1<1> (oogenesis, oogenesis) PMID:28422159
- Papss: Papss<2> (embryonic stage) PMID:40985336
- park: park<25> PMID:12642658; park<1> (adult stage) PMID:37626046; park<1> (adult stage) PMID:34244144; 5 more
- Parp1: Parp1<GMR.PU> PMID:11744702
- pcm: pcm<15> (third instar larval stage) PMID:26656493; pcm<14> (third instar larval stage) PMID:25836675; pcm<14> (third instar larval stage) PMID:26656493
- Pdk1: Pdk1<EP3091> PMID:11344272
- pelo: pelo<1> PMID:16280348; pelo<1> (oogenesis, oogenesis) PMID:16280348
- Pex1: Pex1<unspecified> (larval stage) PMID:10767537
- Pex19 (Peroxin 19): Pex19<ΔF7> (adult stage) PMID:29282281
- Pex5: Pex5<MI06050> (embryonic stage 15) PMID:30389805
- Pex7: Pex7<MI14471> (third instar larval stage) PMID:30389805; Pex7<MI14471> (embryonic stage 15) PMID:30389805
- Pfas: Pfas<1-6> (prepupal stage P1) PMID:21441212
- Pgam5: Pgam5<1> (adult stage) PMID:22347370
- PGRP-LB: PGRP-LB<Δ> (oogenesis, oogenesis, conditional) PMID:29398649
- pie: pie<E1-16> (somatic clone) PMID:25959206; pie<EB3> (somatic clone) PMID:14704172; pie<EB3> (recessive) PMID:14704172
- pim: pim<IL> PMID:15671062
- Pink1: Pink1<B9> (adult stage) PMID:32484300; Pink1<B9> (adult stage) PMID:26631731; Pink1<B9> (adult stage) PMID:37931419; 8 more
- polo: polo<S132408> PMID:20628062
- Polr1B: Polr1B<k16513> (larval stage, somatic clone) PMID:15723055
- porin: porin<k05123> (adult stage, progressive, somatic clone) PMID:26659849
- Ppat-Dpck: Ppat-Dpck<43> (larval stage) PMID:18407920
- Ppcs: Ppcs<1>; Ppcs<1> PMID:18759961; Ppcs<1> (larval stage) PMID:18407920
- PpV: PpV<X9> (germline clone, oogenesis stage S9) PMID:31484673; PpV<X9> (germline clone, oogenesis stage S10) PMID:31484673
- prd: prd<8> (embryonic stage) PMID:22347485
- Prx4: Prx4<AKP.Ub.GMR> PMID:12356728
- Prx5: Prx5<EY02106> PMID:20869434
- Psn: Psn<B3> (recessive) PMID:10491396; Psn<RNAi.GMR> PMID:18575606; Psn<+14.UAS> PMID:17704509
- Pten: Pten<117> (somatic clone, nutrition conditional) PMID:23853709; Pten<117> (somatic clone) PMID:23853709
- Ptp61F: Ptp61F<Δ> (oogenesis, oogenesis) PMID:23339871
- puc: puc<A251.1F3> PMID:16079158
- Pvf1: Pvf1<MB01242> (conditional) PMID:25959206
- Pvr: Pvr<1> (recessive) PMID:15239955
- PVRAP: PVRAP<1> (larval stage) PMID:37510408
- pygo: pygo<S28> (somatic clone) PMID:14660542
- qless: qless<264> (larval stage, somatic clone) PMID:20889762
- Rab11: Rab11<mo> (third instar larval stage) PMID:16172984; Rab11<mo> PMID:19473727
- Rab6: Rab6<EP2397> (adult stage, progressive, somatic clone) PMID:26659849
- rad50 (rad50): rad50<Δ5.1> PMID:15296753
- Raf: Raf<F22.hs> PMID:9814703
- Rala: Rala<PG69> (somatic clone) PMID:18552769
- Ras85D: Ras85D<N17.hs.2sev> PMID:9814703; Ras85D<KP> (third instar larval stage) PMID:19840402; Ras85D<ΔC40B> (somatic clone)
- raw: raw<1> (embryonic stage) PMID:22114909
- Rbf: Rbf<120a> PMID:25058496; Rbf<120a> (recessive) PMID:18688282; Rbf<120a> (recessive, somatic clone) PMID:18688282; 10 more
- rdgA: rdgA<1> (adult stage, progressive) PMID:26659849
- rdgB: rdgB<2> (conditional) PMID:23754968
- rdgC: rdgC<306> PMID:11086990; rdgC<306> (adult stage) PMID:33666175; rdgC<306> (conditional) PMID:23754968
- Ret: Ret<MEN2B.GMR> (larval stage) PMID:15965261
- RnrL: RnrL<A4B5> (larval stage, conditional) PMID:21926302
- roh: roh<EY04039> (adult stage, progressive, somatic clone) PMID:26659849
- Rok: Rok<cat.GMR> PMID:16882341
- RpL14: RpL14<1> (larval stage) PMID:33495632
- RpL5: RpL5<2d2> (larval stage) PMID:33495632
- rpr: rpr<hs.PW> PMID:16887178; rpr<GMR.PH> PMID:12121627; rpr<GMR.PW> PMID:8628996; 18 more
- RpS13: RpS13<1> (larval stage) PMID:33495632
- RpS23: RpS23<R67K> (larval stage, somatic clone) PMID:33495632; RpS23<R67K> (larval stage) PMID:33495632
- RpS26: RpS26<cKO> (cell autonomous, larval stage, somatic clone - tissue specific) PMID:33495632
- RpS3: RpS3<Plac92> (larval stage) PMID:34313318; RpS3<Plac92> (somatic clone) PMID:25613379
- RpS5b: RpS5b<G5346> (oogenesis, oogenesis) PMID:31551467
- Rsbp15: Rsbp15<KO> (spermatogenesis) PMID:31281031
- S: S<48-5> (pupal stage P7) PMID:17879315; S<S4550> (embryonic stage) PMID:29869981
- sage: sage<ko> (embryonic stage 15) PMID:23578928; sage<ko> (embryonic stage 14) PMID:23578928
- Sap-r: Sap-r<2.2> (adult stage, progressive) PMID:28389479
- Sara: Sara<1>
- SCCRO: SCCRO<J34> (somatic clone, third instar larval stage) PMID:26792857; SCCRO<UAS.Tag:HA> (cell non-autonomous, somatic clone, third instar larval stage) PMID:26792857
- SCCRO4 (Squamous cell carcinoma-related oncogene 4): SCCRO4<UAS.Tag:MYC> (somatic clone, third instar larval stage) PMID:26792857
- Scm: Scm<82-01> (somatic clone) PMID:25772304
- Scox: Scox<EY05333> (adult stage, progressive, somatic clone) PMID:26659849
- scrib: scrib<1> (somatic clone, third instar larval stage) PMID:23324326; scrib<1> (larval stage) PMID:31358113; scrib<1> (larval stage, somatic clone) PMID:14592975; 4 more
- sens: sens<E2> (embryonic stage) PMID:23578928; sens<E2> PMID:12925597
- shg: shg<1> (late third instar larval stage, somatic clone) PMID:25074684; shg<2> PMID:12163402
- Shmt: Shmt<m3-5> (larval stage) PMID:36896963
- shtd: shtd<1> PMID:17689521
- sim: sim<2> (embryonic stage) PMID:11071757; sim<2> (partially) PMID:12646129
- Six4: Six4<289> PMID:16595131
- skl: skl<hs.PS> PMID:11818063
- Skp2 (S-phase kinase-associated protein 2): Skp2<ex9> (third instar larval stage) PMID:21827746
- SkpA: SkpA<1> (larval stage) PMID:12730292
- sktl: sktl<Δ15> (adult stage, somatic clone) PMID:9832529
- Slik: Slik<1> (somatic clone) PMID:14624240; Slik<1> (larval stage, somatic clone) PMID:14624240
- slmb: slmb<00295> PMID:16880123; slmb<unspecified> (germline clone) PMID:15857915
- SMC6: SMC6<huc95E> (somatic clone, drug conditional) PMID:17426757; SMC6<jnj-R1> (larval stage, conditional) PMID:23555814; SMC6<jnj-X1> (larval stage, conditional) PMID:23555814
- smo: smo<3> (somatic clone) PMID:16412615
- snama: snama<rQ313> PMID:15733535
- sni: sni<1> PMID:15120069
- Snr1: Snr1<R3> (somatic clone, third instar larval stage) PMID:27923836; Snr1<19-21> (somatic clone, third instar larval stage) PMID:27923836
- so: so<1> PMID:15102705; so<1> (third instar larval stage) PMID:27930646; so<3> (larval stage, somatic clone) PMID:9428512
- Sod2: Sod2<n283> (adult stage) PMID:18078670
- Sox15: Sox15<KG09145> (recessive, third instar larval stage) PMID:19176582
- spi: spi<1> (somatic clone) PMID:10887159; spi<1> (embryonic stage) PMID:17055987; spi<1> PMID:15084467
- Sply: Sply<14a> PMID:12702658; Sply<05091> PMID:12702658
- Src64B: Src64B<Δ17> PMID:15979065
- Stam: Stam<19> (somatic clone, third instar larval stage) PMID:27056762; Stam<2L3297> (somatic clone, third instar larval stage) PMID:27056762
- Stat92E: Stat92E<397> (conditional, third instar larval stage) PMID:18779571
- Strip: Strip<jam> (third instar larval stage) PMID:31164352
- stwl: stwl<hs.PC> (heat sensitive) PMID:16456582
- su(f): su(f)<8> (recessive, heat sensitive) PMID:10354470
- Su(H): Su(H)<del47> (somatic clone, third instar larval stage) PMID:19668359
- sv: sv<spa-p65> PMID:12690448; sv<spa-pol> PMID:12690448
- Svip (small VCP interacting protein): Svip<KO> (adult stage) PMID:33479240
- tefu: tefu<atm-8> (adult stage, semidominant) PMID:23502677; tefu<Δ356> PMID:15296752; tefu<Δ356> PMID:15256487; 3 more
- TfAP-2: TfAP-2<unspecified> (larval stage) PMID:11262225
- thr: thr<2> (embryonic stage) PMID:8305737; thr<1> (embryonic stage) PMID:8305737
- tkv: tkv<C97R-mCherry> (larval stage, recessive, somatic clone) PMID:29745898; tkv<7> (embryonic stage) PMID:22114909
- Tlk: Tlk<Δ14> (embryonic stage) PMID:14561777
- tll: tll<l49> (somatic clone) PMID:19084514
- Top1: Top1<77> (larval stage) PMID:10885744; Top1<JS> (recessive) PMID:17360915
- toy: toy<hdl> (larval stage) PMID:19484263; toy<hdl> (embryonic stage) PMID:19484263
- trem: trem<f05981> PMID:21383963
- trp: trp<1> (conditional) PMID:23754968; trp<9> (adult stage, progressive, somatic clone) PMID:26659849
- Trpml: Trpml<1> PMID:19041749
- trr (trithorax-related): trr<K662X> (somatic clone, third instar larval stage) PMID:23459941
- trx (trithorax): trx<E2> (somatic clone, third instar larval stage) PMID:23459941
- Tsc1: Tsc1<R453X> (adult stage, somatic clone) PMID:20038815; Tsc1<f01910> (somatic clone) PMID:20808898; Tsc1<R453X> (somatic clone) PMID:20808898
- Tsen54: Tsen54<e02731> (third instar larval stage) PMID:35132432
- tsr: tsr<110M> (somatic clone, third instar larval stage) PMID:27041568; tsr<N96A> (somatic clone, third instar larval stage) PMID:27041568
- ttk: ttk<88.GMR.Tag:MYC> (late third instar larval stage) PMID:19406115
- tw: tw<unspecified> PMID:20644630
- Uba1: Uba1<D6> (pupal stage, somatic clone, heat sensitive) PMID:18045837
- Uba2: Uba2<N2> (somatic clone, third instar larval stage) PMID:22745316
- Ubqn: Ubqn<1> (adult stage, progressive, somatic clone) PMID:30804504
- Ubr3: Ubr3<1> (somatic clone) PMID:25146930; Ubr3<A> (somatic clone) PMID:27195754; Ubr3<B> (somatic clone) PMID:27195754
- Uch: Uch<KO> (adult stage, progressive) PMID:38212312; Uch<C93S> (adult stage, progressive) PMID:38212312
- Usp5: Usp5<2> (larval stage) PMID:25806519
- vap: vap<KS67> (larval stage, somatic clone) PMID:30735514
- vg: vg<null> (conditional, dominant, third instar larval stage) PMID:14526388; vg<1> PMID:10381644
- vnd: vnd<6> (embryonic stage) PMID:17038518; vnd<6> (embryonic stage) PMID:17038517
- Vps2: Vps2<2> (somatic clone - Minute background) PMID:23676709
- Vps25: Vps25<N55> (larval stage, somatic clone) PMID:16611691; Vps25<N55> (somatic clone, third instar larval stage) PMID:19132102; Vps25<A3> (cell autonomous, somatic clone, wandering third instar larval stage) PMID:16256743; 3 more
- Vps36: Vps36<L5212> (somatic clone, third instar larval stage) PMID:19132102
- Vps4: Vps4<3B1> (somatic clone, third instar larval stage) PMID:25790850
- vret: vret<148-60> PMID:21831924
- vvl: vvl<H599> PMID:12702660; vvl<GA3> PMID:12702660
- wdb: wdb<IP> (larval stage, somatic clone) PMID:18827008
- wg: wg<l-17> (embryonic stage) PMID:16467357; wg<GMR.PW> PMID:14602079
- wun2: wun2<EP2650ex34> (embryonic stage, germline clone, maternal effect) PMID:20431117; wun2<N14> (embryonic stage, germline clone, maternal effect) PMID:20431117
- wupA: wupA<PL87> (somatic clone, wandering third instar larval stage) PMID:27437768
